# DNTTIP1 (deoxynucleotidyltransferase terminal interacting protein 1)

Organism: Homo sapiens
Source: ChEA3 tissue library, retina
Content: genes co-expressed with the factor in samples of this tissue

Co-expressed genes (300):
RTF2, OTUD5, PMM1, RALY, NUDC, IDH3B, PSMB3, STUB1, ACD, NOSIP, RPS15, ARFRP1, PSMF1, NAA20, RNF187, UBE2M, TBC1D25, PARK7, RPL4P6, CTNNBL1, STRA13, GSS, TMEM11, COPS6, SLC35H1,
PSMC5, RNPS1, NELFCD, ROMO1, NABP2, R3HDM4, HSPBP1, COX4I1, KLF16, GPKOW, NDUFB10, LDOC1, DBNDD2, MRGBP, ZC3H18, DCXR, NAA10, ADRM1, VPS4A, AATF, UQCR11, PRPF6, ACSS2, FAM50A, WDR45,
CDC37, YJU2, PRPF31, SUV39H1, HMOX2, CIAO2B, NOL12, MANBAL, MEA1, RUVBL2, TLE5, PDRG1, PRR13, CUEDC1, BCL7B, GPS2, TMEM54, RBM42, RAB1B, F8A1, CHMP1A, RPL28, ARF5, PORCN, RTL8A,
DNAJC8, LENG1, NME1-NME2, EIF6, SDHB, AP3D1, CCDC124, CISD3, RANGRF, TFE3, POP4, RPS19BP1, NDUFB9, PIN1, CNP, ZNF771, TBCB, ZNF787, PIM2, FASTKD5, ANKRD54, DOHH, POM121C, RPS16, DYNLRB1,
HNRNPUL1, ZGPAT, RIPOR1, BUD31, ATXN2L, KXD1, PSMB6, DEDD2, AURKAIP1, CCDC86, ENTPD6, SNX21, CNPPD1, TMEM86B, WDR54, MRPL39, CDC34, TIMM17B, ATF4, ATP5F1D, FBRS, CHERP, RPS21, UBALD1, PRMT1,
NPRL3, MRPS7, MKNK2, TAF12, SDHAF1, SLC25A5, CFAP20, HRAS, PDAP1, SART1, TACO1, KLHL26, PSMC4, TNFAIP1, ARF3, ST6GALNAC6, SNX12, EMC8, MED29, PAM16, CSTF2, TPD52L2, DTD1, C19orf25, RPA1,
FDX2, CHMP4B, TOMM22, TSPAN17, EMC6, EGLN2, PSME1, UBL4A, ESS2, FBXL16, LAMTOR5, ABCF2, PYGB, LIN37, OAZ1, RNF126, FAU, PEPD, C1orf122, UBXN11, CHMP2A, AC002398.9, CEP131, WDR18, HPRT1,
CCDC9, CCNQ, C19orf47, POLR2C, DDRGK1, U2AF1, WDR45B, ZNF335, GET4, ARFIP2, POLR2E, TUBG1, VPS25, TRAPPC1, POM121, TIMM22, POLR2I, SYS1-DBNDD2, ATP6V0C, MT1M, MRPS26, ZNF574, P2RY11, PQBP1, EPS15L1,
LSM12P1, UQCRQ, SPATA2, SNU13, CSNK2B, PPP5C, PARD6A, RNF166, ERAL1, BCAP31, POLR2A, SCAND1, HAX1, PRDX5, ACOT7, PPP6R2, PCNA, LSM1, GORASP2, LSM10, NDUFAB1, TRMT112, RHOC, TUFM, ELK1,
GRWD1, TCEA2, UBALD2, MRPL28, BACC1, VAC14, DEDD, SPAG7, DPP3, AIFM1, AC145212.2, TAF6, OSER1, TFPT, MIEN1, SUMO3, TAPBP, DCTPP1, DDT, RPS5, NDUFS6, NOB1, UPF1, MPP1, DNPEP,
DDA1, GEMIN7, TBC1D22A, SF3A1, ATF5, ARL2, EMD, PACSIN2, NMT1, OSBPL2, PSME2, LSM4, SP2, DRG1, OCEL1, ATG13, CLMB, AIP, PRELID1, EEF1D, POLE4, CTBP2P8, ATG101, MT1JP, FTH1,
PIAS4, TSR3, UBAC1, DNAAF3, RBM10, YIF1B, CSNK1G2, PAF1, MYPOP, COPS7A, INAFM1, KPTN, CHST7, RANBP3, RANGAP1, CLTA, UBE2G2, CD2BP2, ADISSP, SHROOM1, ATN1, IKBKG, RP11-542C16.2, RAB11FIP3, PMVK
